Organism: Homo sapiens
Source: DISEASES (Jensen lab), knowledge channel; confidence from 1 to 5

Genes annotated directly (3):
- ACTB (actin beta): confidence 2, AmyCo
- ACTG1 (actin gamma 1): confidence 2, AmyCo
- LGALS7 (galectin 7): confidence 2, AmyCo

Genes annotated directly: confidence 4, AmyCo (5):
- KRT1 (keratin 1)
- KRT14 (keratin 14)
- KRT5 (keratin 5)
- ODAM (odontogenic, ameloblast associated)
- PRL (prolactin)

Genes annotated directly: confidence 5, MedlinePlus (9):
- APC (APC regulator of Wnt signaling pathway)
- CTNNB1 (catenin beta 1)
- KIF1B (kinesin family member 1B)
- RET (ret proto-oncogene)
- SDHA (succinate dehydrogenase complex flavoprotein subunit A)
- SDHB (succinate dehydrogenase complex iron sulfur subunit B)
- SDHD (succinate dehydrogenase complex subunit D)
- TMEM127 (transmembrane protein 127)
- VHL (von Hippel-Lindau tumor suppressor)

Further genes annotated to more specific terms (48):
AKT1, ARAF, ARID1A, BAP1, BRAF, BRCA1, BRCA2, CCM2, CDK6, EGFR, ERBB3, FGFR2, GNAQ, GNAS, IDH1, IDH2, KLLN, KMT2C, KRAS, KRIT1, LAMA2, LIFR, LZTR1, MET, NDC80,
NF1, NF2, NRAS, PBRM1, PCDHA13, PDCD10, PEG3, PIK3CA, PTEN, PTPN3, RADIL, RB1, RNF43, ROBO2, SDHC, SEC23B, SMAD4, SMARCB1, TEK, TERT, TP53, TSC1, WWP1

Term: organ system benign neoplasm
A benign neoplasm that is classified by the organ system from which it is arising from.
Identifier: DOID:0060085
Parent terms: is a benign neoplasm; is a Neoplasms by Site
Child terms with annotated genes: gastrointestinal system benign neoplasm (34); endocrine organ benign neoplasm (8); cardiovascular organ benign neoplasm (16); musculoskeletal system benign neoplasm (4); nervous system benign neoplasm (6); integumentary system benign neoplasm (7)
